Organism: Homo sapiens
Source: Harmonizome dataset Allen Brain Atlas Prenatal Human Brain Tissue Gene Expression Profiles
Set type: tissue
Association: gene-tissue associations by differential expression of gene across tissues
Measurement: gene expression by microarray

High expression (1643):
ITGA7, SYNGR4, NRIP2, TCP10L, HS3ST3A1, GALNT12, SPNS3, TCP10L3, CMTM7, COQ8A, TMEM71, PLXNB2, SMPD4, DRAM2, RAB26, MGP, SNHG7, DSTYK, MIMS2, HSD11B2, NDST3, OSTCP1, SP5, LTC4S, GAS1,
ALDH1A3, TPCN1, PLCH2, CRISPLD2, SND1, TNP1, ISLR2, H2BC14, BCL2L12, H2BC13, CCSER2, LURAP1L, H2BC17, PCSK9, ADAMTS6, LINC00588, USP13, H4C6, XKR5, KDELR1, SLC1A5, FASTKD2, H4C9, HSD17B11, CFAP298,
OSTCP2, LRRK1, TRMT112P6, PDE1C, TMEM243, H2BC9, INSM2, H4C14, GLIPR2, NECAB3, MYO7A, RBMX, ITPR3, ROR1, CLDN4, SHMT2, TCF15, CLEC18B, H2BC12, CYP11A1, SPON2, FAP, H2BC7, CYYR1, RPS6KA1,
TEX15, KLK4, RPS3, SLC44A3, OSTC, LTA4H, H2BC6, SNHG1, H4C8, CDH15, CIAO2B, ZNF702P, NPM1, H2BC10, CEP112, H2BC26, HNRNPL, CCM2L, MAFF, P4HA3, MRAP2, H2BC4, SCARB2, ANGPTL7, CTDSPL,
CCNJL, CLEC2D, THSD7B, VWA1, H3C8, H2AC12, MT1F, PMAIP1, INSM1, ABRAXAS1, SOWAHC, FSTL4, H3C7, SLC16A4, H4C1, EIF3M, GMPS, H3C2, H3C3, RIOX2, PTCH1, NCBP1, SEMA6A, CLEC18A, SLC19A1,
H3C10, MICALL2, UNC5C, H2AC15, RNF43, ENO3, HS3ST3B1, THBS3, HLA-F, IL17RC, SLED1, PCCA, ARSI, CHD7, SDC2, FLNB, NHEJ1, LMAN1, DEPDC7, EXPH5, SBSPON, RAX, ZC3HAV1, C19orf48P, PCBP3,
QARS, CARD9, KIAA2013, H3C4, IL17RA, HAUS4, SLC16A9, TLX3, TMEM255B, GCK, LINC00029, NPS, DAPL1, RASSF4, SLCO1B7, H2BC3, H1-5, SUPT3H, INTS8, WNT10A, ETV4, SLC29A1, ADORA2A-AS1, SINHCAF, PCK2,
ABHD15, SPMAP2, XBP1, DDOST, NKD1, A4GALT, COL21A1, PDLIM3, CECR2, EFNA4, SCX, MMP2, AXIN2, RPL23, POLG2, H2AC13, ZBTB10, GAB3, APOL4, CREB3L4, SEMA7A, TMEM97, MTHFD2, LRPPRC, SEC11A,
ROR2, DOCK1, SLC6A2, S100A2, NHLH2, NPM1P39, BRD7P3, PHB2, PRIM1, RMND5A, NFATC1, NET1, SLC8B1, SLC13A2, CCER2, NFE2L3, ATP7B, ZNF280A, SLC2A4, LAP3, CADPS2, GREB1L, TIAM1, CERKL, TFDP2,
TRMT112, METTL1, ZNRF3, SYNGR1, C1orf54, FXR1, FKBP7, EBPL, GATA6, EXOC3L1, NSMCE2, H3C6, CLEC4G, NT5DC1, IGFBPL1, TEAD3, H4C13, PSMG1, KCTD20, XPNPEP2, EPB41L4B, CCNB1IP1, MGAT4A, ANKS6, UNC5B,
STK11IP, MCM7, TBX15, ACE2, NUDT4B, H3C11, FREM1, HLA-A, EMP3, MAB21L1, HPDL, GNA14, CKM, ARSJ, EN2, IGDCC4, RGR, TRIB1, ZNF442, ITGA8, ITGB3BP, TMEM101, NMU, LPIN3, PARM1,
TMEM18, H2AC16, SNHG5, RYR1, ASXL2, THOC3, STARD9, PGF, NRROS, LUM, PABPC4L, NTRK1, SEPTIN6, ADPRHL1, FKBP5, APBB2, NOXO1, DUT, CCIN, CNPY1, POLR1H, UNC13C, TAMALIN, CA14, HIC1,
IGF2, GCNT2, TBC1D2B, P3H1, EBF2, KCNN4, NEUROD1, H2BC11, SLC43A1, GTF3C3, APOO, RCN1, GPX7, DCP1A, CYTL1, ZNF561, TXNDC5, MYCL, SMCO4, SEPTIN10, MYL10, NGFR, FLVCR2, COL3A1, H2AC25,
LYRM4, KERA, HLA-B, PAX3, KIAA1210, ELP4, C1GALT1C1, MS4A8, H4C5, BRD7, ADAM22, FBLN2, RRAD, H2AC4, TBC1D4, UTP20, PARP4, CORIN, GLB1, HACL2, GLI1, WIPI1, RNF148, FOXL2, LOXL2,
VKORC1, CXCL12, SNRPD2, LOC729305, BARHL1, SCAF11, TCEA3, GRIN2C, TEN1, FGFR4, SBSN, CCDC140, VPREB1, DKC1, HLA-K, H2AC8, UNCX, LAMA5, MPST, SEZ6L, PTPN14, SF3A3, SIPA1L2, ITGBL1, CALHM2,
GPR152, EEF1AKMT3, ODAD2, ARHGAP29, ZNF473, ANGPTL2, FBXW8, ITGA4, PHF20L1, ITIH3, CPED1, PVALB, ABCB4, INVS, DCUN1D2, G6PC1, ICAM3, CALD1, HMCN1, NPTX2, SEMA6D, ADAMTSL4-AS1, TEX35, PGAM2, TNN,
LOC283683, CDK6, BMP5, CYP26C1, CD248, RYR3, TGFBR3, H2BC8, RBIS, GALNT7, HLA-J, PTGS1, LOC100129484, TAPBP, CNGA3, HHIP, HLA-G, SMIM19, NUP43, VSTM4, ZNF320, FRMD6, PPP1R3B, ZCCHC3, WDR4,
PRLR, GLI2, KLK9, LAMA1, TRAPPC6A, EPHX2, WASF2, CLIC1, DCDC1, OSR1, BAZ2A, RHOBTB3, PLXND1, C1QTNF7, DAB2, ACTG2, ZNF816, GALM, MAN1C1, SYNPO2, POGLUT2, PRPH, KRTAP19-5, PKN3, LAMB1,
CTSK, FOXR1, LINC01558, PHLDB2, PRTG, H2AC21, DDIT4L, TPT1P9, SEBOX, SUN1, GPC6, FZD7, RHOD, CEACAM7, KLC1, UGT8, PLK3, TWIST2, SMAD7, PKN2, ANKHD1-EIF4EBP3, ECM1, H2AC1, ICE2, HELQ,
EMCN, PRRX1, IRAK1BP1, ADAMTS14, KLK1, CARMIL1, TMEM236, ATP4A, RNF149, CBLN1, CDHR1, CSE1L, H2AC6, ARSG, CPLX3, H4C11, IER2, IVD, TMPRSS6, CCNG1, COLEC12, SELENON, EDA, ACSS3, ZNF541,
DNAJC24, FANCG, NUP54, PABPC1L, ITIH5, LILRB5, CD63, EML4, ARSD, HADH, BMS1P4, PLA2G2D, B2M, PAX6, ZSCAN10, SPX, WDFY3-AS2, FGFBP2, PRDM8, SIX1, MYH9, LOC646890, PRMT2IP, RGS10, CTBS,
LOC401242, TSPAN4, PYCR1, INKA2, BOC, NALF2, ZNF845, KCNK5, RELL1, PARP12, MDFI, TMEM87A, MAP2K6, LPAR6, HERPUD1, CLEC4E, MGST2, MTMR11, NR3C1, TP53I13, OSBPL3, METRN, GALNT4, GSN, SLC2A7,
COLEC11, H4C12, ERBB4, ZKSCAN2, BARHL2, TSHZ1, PRDM5, WASHC2A, PLAC9, HLA-E, C1QC, CCR5, IRF7, LSM8, MIS18A, SOX7, METTL27, NFE2L3P2, SERPINF1, BMPR1B, SEC22B, RNASE1, SNHG8, LAS1L, LRRC69,
SFR1, MTBP, CRTAP, AK2, LOC100130938, GZMA, SPATA6, SUCLG2, TMED6, PHB1, IFITM1, OGN, WNT11, MREG, ZNF511, UNC45A, SEC16B, CCNP, FBLN1, NPCDR1, SLC6A13, CREB3L2, LSM7, RPL10A, GPRC5A,
NAV2, PSMB8, FLJ44635, NID2, MTAP, FBL, TMEM220, RCC2, TWIST1, COL28A1, ARHGAP6, PARP1, HSCB, RNU12-2P, SLC25A21, PUS1, MGARP, H2BC5, FMO4, TBC1D8B, CISH, ZFP36L1, HLA-L, POLD1, LAMC1,
GHDC, SNRPD1, EMG1, SLC16A6P1, TSPAN15, CCS, RTCB, CKMT2, KLF10, NHLRC4, ACTC1, TMEM204, RAB34, ZNF536, GSDMD, MYOC, HLF, RHPN1-AS1, ADGRA2, ANG, TRABD2B, LGALS1, CYP1B1, DACH1, MUTYH,
ACAA2, SMU1, H1-3, ITPRIPL2, PCNT, SLC26A2, DDX1, BMP6, CTSC, PIF1, GNRHR, FKBP10, MFNG, RPL30, IGFBP4, RETN, MEIS1, NUP205, GEMIN6, GIMAP8, HLA-DOA, S100A11, MGMT, F13A1, DRAM1,
PAPSS2, ZIC5, TMEM132C, CDK4, TBC1D2, TTF2, COL1A1, ST18, AP3B1, CNGB3, ARSL, PTK7, ELP6, ERG, NKAPP1, CAD, ABCG2, TGFBI, RGMB, CXCR4, CD28, PTPRCAP, KLHL28, MYO1B, COL13A1,
SLFN11, ZNF572, BAHCC1, ST14, ANK3, TMEM256, OLFML3, MAP7D3, TPT1P8, APLP2, COL15A1, GEN1, HIBADH, MSX1, SNED1, C16orf89, TAGLN, LAMC3, MARCHF6, ZNF740, ESX1, HACD4, WAPL, SP100, EMILIN2,
PALD1, TP63, ADGRF5, SRRM2, GRN, EPB41L4A, SRPX2, CCDC89, SEC24D, SLC35F3, SFN, DHX34, BAALC-AS2, CXXC5, ADSL, MCM6, OR1I1, MYLK, COL12A1, PREX1, PAICS, TEK, TP53INP1, NOP58, SLC35D2,
BNC1, PRIM2, SCUBE1, MCM3, TMEM87B, STOML2, LOC100131564, CD72, LAMA2, PKD1, LYVE1, CD302, TRHDE, TICRR, LRRN1, PPP1R14A, H2BC15, APOL3, CCR7, SLK, JUND, BTBD3, RPS7, USP36, H1-4,
REST, CDYL, CLEC2B, BARD1, ENO1, KPTN, PDIA6, STIL, THRSP, CMTM6, ANKRD13A, RAD23B, IMMP1L, ASB9, SLC16A6, HSPB2, STT3A, CHEK2, NABP1, CRNDE, MAP3K5, STX10, RPL17, HFE, FLRT3,
SCARA5, HOGA1, ELP2, CEP55, NID1, HSD17B8, ANKRD2, MARVELD1, BORA, AHNAK, AFF1, SLC26A7, CYP24A1, GPIHBP1, DPH5, ELN, ANXA1, STARD8, IGFBP5, TMEM260, ZNF687, NEAT1, FUT4, BMS1P2, ZNF516,
ITIH2, PODXL, HDDC3, RELN, NOP14, MANF, FOXC1, SULT1E1, GXYLT2, RND3, GOLPH3L, AGR2, FAM124B, CALU, LOXL1, TNFSF13B, KDELR2, H2AC17, LOC51145, HACL1, CPNE9, WFDC10A, SFRP4, SPMIP4, ANTXR2,
DNAJC4, DUSP29, ATL3, KIF18A, POLR3G, MTHFD1, OMA1, CD163, FUCA2, CLDN10, E2F1, AMT, MLLT10, STUM, COL1A2, TDRD1, KLHL20, XAF1, GNG5, DSP, PDGFRA, GMFG, CAVIN2, NUDT13, DCTD,
SLC16A12, BCL6B, PUS10, GPBAR1, EMC3-AS1, EREG, SRD5A3, PAGE1, GPNMB, DARS1, CHEK2P2, MRGPRF, HIBCH, RPL13AP17, CPM, HEATR1, NHLH1, TNFRSF14, TYRP1, OR1L3, COA1, YME1L1, CCDC88C, LINC00475, ABCA9,
PHF19, MUC4, WDR3, NOB1, ZNF268, CRACR2B, SCPEP1, GNL3, H4C7, PDIA5, PLBD1, INCENP, NEDD4, TMEM39A, CHEK1, ATXN7L3B, PMP22, CRLF1, OAS1, RIN1, SIGLEC11, TMA16, EBF1, DOCK10, POLE3,
CYP4F2, FANCI, FLJ38668, ALDH16A1, SNRPD2P1, MCMDC2, IP6K3, STBD1, LY6G6C, MLPH, C7, ACCS, ADAMTS4, AKR7A2, SSTR2, B3GNT8, MS4A4A, TNFRSF18, KCNG2, SLC39A11, DSE, PPIAL4A, LIG1, ITGB6, CASP5,
ALDH1A1, CD164, MAPKAP1, OR2D2, EBF3, CRIP1, RASA4CP, KLRB1, HMMR, CD109, NFKBID, SLC19A2, COL6A2, OR10J5, TJP1, CLYBL, PLA2R1, NUDT21, OLFML1, IRF2, TEAD2, ABHD14B, BEND3, FDXR, CPLX4,
MSX2, MYBBP1A, FBN1, SELENOV, STAG3, SRD5A1, CBFB, HHAT, CASC3, OLFML2B, FLNC, KATNAL2, COQ9, PHF10, MKRN2, C20orf96, UBE3D, C1S, PTPN13, CFH, PAPLN, EIF3E, RNASEH2C, RAP1GAP2, ARHGAP12,
ARL6IP4, PCDHGA2, CYTH4, TMEM14C, GALNT15, ZNF627, CXCL8, TIMM13, EIF4E2, PLP2, CYP39A1, GAB1, ACER2, MS4A6A, SLFN12, RPEL1, S100A4, CHIA, COL6A6, ISLR, ADGRE5, PPIB, MSH6, NMI, DUSP13B,
CEP164, DERA, CPA3, BCHE, CCL13, FEM1B, RTRAF, CES1, SFTA1P, PHC2, RPS20, ZNF280C, CAPN15, RPS6KA3, SLCO2A1, H2AC11, HNRNPU, SPANXB1, VAMP5, HMOX1, FARS2, DDX50, KIAA1958, KCNK6, ZNF823,
CASP8, CASP4, MTR, MYB, STN1, ADAMTS7, WDR75, TIMM10, HLA-DPB1, CPQ, ST13P4, F10, PPIF, HSD17B10, EOGT, MCM8, POLE2, IRAK4, FGG, GPX8, COL18A1, PARS2, H2AC7, TSPO, SYTL3,
ALOX5, ARHGAP42, ANXA8, EPHB4, FMOD, EIF2D, OSGEP, LOC401777, SRP14P1, COPZ2, BCAT1, MTG1, MYO5C, VEGFD, SLC7A11, TONSL, PECR, GTF3C4, HLA-H, CNIH4, BPI, ASPN, PLAG1, FANCD2, ESRRB,
PRR27, NAB1, NOC3L, FGF19, TENT5C, CCNB1, NLRC5, WNK4, THOC2, ZCCHC24, ITPRIPL1, PRND, BMP1, ABCG8, RNF130, POLR2H, HAMP, FRMPD3, TAS1R1, MRPL10, ERICH6, MOV10, TPT1-AS1, GATC, FBXL4,
PARPBP, LOC342541, ZNF384, KLRC1, MSH2, TMEM235, PLA2G2C, BMP4, MTIF3, HTRA3, TGDS, ANTXR1, LRBA, MYLK2, IMMP2L, TOMM20P4, TMEM100, BPIFA1, TEX14, IGF2BP1, NUP62, DISC1, LOC399815, SPC25, STXBP4,
ARNT2, NUP85, CYP4V2, GPX1, OAS3, EIF1AX, EGFLAM, POT1, CCDC25, ZNF701, MRAP, MTERF3, SIT1, CD93, NIBAN1, KCNIP4, ZNF324, PRKD3, CLMN, TMEM51, NCSTN, VASP, DTX2, LOC648771, HSPA12B,
DLGAP5, ERMP1, HLA-C, KRTAP25-1, SLC24A1, HDAC4, CLN6, ANAPC16, SCGB1D4, SETD5, ZG16B, COLGALT1, LOC79999, EIF1, OBSL1, GEMIN8P4, PIK3C3, CALML5, CYFIP1, TRDN, HOMEZ, DYNC2H1, FGF5, HESX1, SPCS3,
PSTPIP1, MRPL45P2, TMC6, INSL4, MDFIC, THOC5, CAPN6, WDR43, PPWD1, PLTP, CYP2U1, ARRB2, KNTC1, FZD1, TRAPPC3L, ZNF93, TMEM37, CDC6, IL32, SLC39A8, CALCOCO2, TMEM35B, THAP6, PCDHGA3, CCT6B,
CAST, PROSER3, KIZ, MXD3, PIAS1, TNNI2, ADAMTS1, TMEM237, MRPL11, ZNF652, ING5, SLC6A3, ICAM1, E2F2, CLPSL2, PDGFC, CCL5, B4GALT1, CENPI, KDSR, GLA, LRRN4CL, POU4F2, AKR7L, IRAG1,
ARHGAP28, ANO1, PURB, FRG2C, OMP, GUCY2F, FERMT1, GBP1, NRN1, RFC3, PTRH2, C19orf38, KCTD14, WDHD1, MAGOH, OLFML2A, LOC401131, CNTN5, PLEKHG1, PFAS, NYNRIN, ABCC2, CDT1, PIMREG, THTPA,
DPH6, ABTB1, TRIM38, CD36, MAN2A1, RPS17, ENOSF1, CCDC3, MYCT1, STK24, NIFK, CCL2, ZC3H4, OMD, MIR1915HG, DMKN, IFITM3, HHIPL2, EVA1B, UGT2B28, APOL6, EDARADD, PELI2, PSTPIP2, FRMD4A,
CCDC196, BCL7C, CALCB, TNFRSF8, SRSF2, ZNF436-AS1, GLTPD2, C1QTNF3, STK26, H2AC20, CETP, MLH1, OR5AC2, RTKN2, CD2AP, LGALS3BP, NRIP1, ALG5, TBXA2R, TFEC, TARS1, COL26A1, PRR5, MYOF, MRPS22,
BLM, UGDH, MTREX, A2M, PAN3, CRLS1, CEP68, KHNYN, RUNX1, ENY2, ARL5B, PDIA4, CTNNAL1, GUSB, DDR2, EDN3, TPM1, RPL17P50, GIMAP5, UBR2, SERPIND1, EHD4, KATNAL1, SCARNA17, ZFP36,
BGN, RARB, MNS1, TTN, RBMS3, PROS1, ARHGAP4, CEBPZ, XKR7, CDC25C, MIX23, LHX1, AVEN, H3C13, MGC24103, GLYCTK, E2F3, BTC, CAVIN1, OR51G1, SMARCC1, NTN1, KDM5A, TMEM164, STARD13,
FRZB, VNN2, ZIC2, GFPT2, ZRANB3, DNAAF5, PRSS48, TLL1, CFAP20DC, LINC01144, RNASE9, KRTAP9-4, LOC90246, ZNF480, PROCR, LRRC70, DARS2, TSPAN9, ZIC3, BRCA1, STRA6, ZIC1, CAPS2, H2AC19, CCR1,
PDZRN3, RDH5, SLC16A10, CASP10, NUP107, GABRD, UACA, SUPT4H1, CCT6A2P, TLR4, PECAM1, MNX1-AS1, RHD, KCNK17, PCDHB5, IRX5, SLFN13, MDH1B, TET1, CSF2RB, CARD6, ATG4C, MAPK1IP1L, RPA2, POLA2,
EEF1D, SIVA1, FAM120A, TMEM38B, KIR3DL3, PDLIM1, LOC199882, DNMBP, ITM2A, GPR15, AOX1, TMEM88, CFHR3, LOC401127, JPT2, COL6A5, SECTM1, HIF1A, GBP4, KCTD9P6, LOC100131785, PCBP2, TIMM9, SLCO2B1, TRIP6,
SLC9B1P1, TCIRG1, H3Y1, AURKB, KIF2C, RPA3, PRSS22, MAPKAPK3, GPSM2, PPIH, CDH5, PLOD1, ANP32A-IT1, EPCIP-AS1, APRT, DCN, SQOR, SPATA7, VANGL1, TSKS, CPPED1, BRIP1, OSM, H4C4, OR11H12,
SLC27A2, MSI2, PCID2, IFITM2, RFC5, MCM5, PGM5, CIP2A, CYBB, NAALAD2, BOLL, CCT6A, ZKSCAN1, TRIM34, TOMM6, RBM28, NTF3, TMEM258, FUT6, NPPA, EXO1, SMAGP, LST1, S1PR4, ANKLE2,
YBX3, ANXA11, DAP3, KCNQ1OT1, RFC4, CRPPA, UQCC2, TRH, EEF1DP3, LXN, P2RY14, ZNF578, TIPE2, ASB11, ECHDC2, MFAP4, CRIPTO, GDI2, CCNB2, CUTA, WDR36, HPGDS, LY96, S100A9, ZNF876P,
ZNF731P, ABCB11, TMTC2, CDC73, RPL22L1, AKR7A3, FHOD1, NUPR1, TGFBR2, H2AB2, STRN3, NFKBIA, CKS1BP6, TEKT5, KLHL40, LIMS1, ATAD5, MT1G, PLA2G1B, LOC100132306, ETV6, IMPA2, SMARCD2, FLI1, TROAP,
CATSPERB, ZNF600, VIT, CCDC8, MTIF2, LHX8, ADRA2C, MYCNOS, UBA7, SCNN1B, TXLNG, PLCH1, FCGR3A, CRACDL, PTGR1, IL6R, HOXD13, H2BC21, COL4A5, TMA7, LTBP4, ARID2, SMO, NKX3-2, EFCC1,
APOH, GASK1A, NKPD1, SLC6A20, TXNRD3, LOC100134173, MARCO, LAIR1, MBNL3, CMKLR1, IFITM4P, ANXA13, CHSY1, ACTA2, TRIM62, IRF4, RNASE4, KIF19, FCGRT, NDRG3, PHTF1, MYO1A, CPSF4L, SNX8, VWF,
SUGCT, ZNF488, NOSTRIN, CNPY2, CCL8, GSE1, FOXN2, SGO1, SNHG29, MALL, RBP7, CLDN12, DCAF7, NPM3, LOC643201, TXLNB, SRPX, RPL6, PLA2G4A, TNFSF13, CCDC183, WRN, CPNE1, PTBP1, KDM7A,
VAPB, SUV39H1, PRKD1, SERBP1, CPS1, TYW3, MRPL45, TNFAIP3, SP140, TMEM165, FN1, RGS3, SELE, SLC4A11, CBFA2T2, IQGAP3, HNRNPA1P60, SIDT1

Gene set: external granular (germinal) layer of upper rhombic lip
